UNII-933PJL964R
Homo sapiens, DSigDB

Evidence: PubChem bioassay activity

Targets (2):
- AR (androgen receptor): Potency 17.3739 uM
- PPARD (peroxisome proliferator activated receptor delta): Potency 21.8724 uM
